protein transporter activity (GO:0008565)
Caenorhabditis elegans, WormEnrichr library GO Molecular Function 2018

Set type: genes annotated to a Gene Ontology molecular function

Genes (22):
tin-13 T16G12.6 ima-1 cogc-2 ran-4 pgap-2 imb-1 vps-26 ima-3 tin-10 imb-2 dnj-21 tsr-1 ima-2 xpo-2 nxt-1 imb-3 uso-1 vps-29 vps-35 sec-61.A cogc-3
